# HIST2H2AB

Organism: Homo sapiens
Source: Enrichr library BioPlex 2017
Set type: proteins that physically interact with the named protein or belong to its complex
Resource: http://bioplex.hms.harvard.edu/

Genes (32):
KBTBD7, APLF, XPC, RPS8, POLB, SPAST, GPATCH4, PEF1, PARL, NAP1L1, ZNF398, H1-1, ZNF512, MACROH2A2, RBM4, BUD23, SSRP1, ZC3H3, H2BC1, ZCRB1, RBM34, ZNF428, ZNF491, DGCR8, H3C1,
ZBTB38, PRDM5, NAA40, H1-6, MAK16, RPL37A, H2AX
